GO term: 2-dehydropantoate 2-reductase activity
Species: Escherichia coli K-12
Database: Gene Ontology annotations
Description: Catalysis of the reaction: (R)-pantoate + NADP+ = 2-dehydropantoate + H+ + NADPH.
Identifier: GO:0008677
Parent terms: is a oxidoreductase activity, acting on the CH-OH group of donors, NAD or NADP as acceptor
Aspect: molecular function
Evidence codes: EXP inferred from experiment; IBA biological aspect of ancestor; IDA direct assay; IEA electronic annotation

Genes annotated directly (2):
- ilvC (ketol-acid reductoisomerase (NADP(+))): enables, IDA PMID:15654896
- panE (2-dehydropantoate 2-reductase): enables, IDA PMID:10736170; EXP PMID:11123955; IEA; IBA
